Organism: Homo sapiens
Source: Enrichr library Rummagene signatures
Set type: gene sets mined from supplementary tables of open-access papers
Resource: https://rummagene.com/

Labelled up (1067):
ABCA2, ABCA8, ABCC8, ABCE1, ABCF3, ABHD6, ABHD8, ABI2, ABLIM1, ABR, ACAA1, ACACA, ACACB, ACADM, ACO2, ACTR6, ADAM15, ADAM21, ADARB2, ADCY2, ADCY3, ADCY6, ADD1, ADGRB2, ADGRV1,
ADH5, ADRA2A, AGA, AGPAT5, AGTPBP1, AHCY, AHDC1, AHSA1, AKAP7, AKAP9, AKT2, AKT3, ALDH1A1, ALDH3A2, ALG13, AMFR, AMOTL2, ANKRD49, ANTXR1, AOPEP, AP3D1, AP3M2, APBB1, APBB2, API5,
APLP1, APOE, APOLD1, APPL1, APPL2, AQP1, ARHGAP22, ARHGAP45, ARHGDIA, ARHGEF10, ARID1A, ARID4B, ARL2, ARMC6, ARPC1B, ARSA, ASCC1, ASCL1, ASF1A, ASH2L, ASPA, ASPH, ASRGL1, ASXL1, ATG5,
ATG7, ATP1A2, ATP1B3, ATP2B1, ATP2B4, ATP2C1, ATP5ME, ATP6AP2, ATP6V0A1, ATP6V1E1, ATP8A1, ATP8B2, ATRNL1, AUH, B3GALT2, B4GALT3, BABAM2, BAIAP2, BAZ2B, BBS1, BCAN, BCAR3, BCAS1, BCAS3, BCKDHA,
BCR, BDH1, BICDL1, BIN1, BIN3, BMAL1, BPNT1, BRD8, BRD9, BRWD1, BSDC1, C1D, C1QTNF1, C2CD2, CA4, CABP1, CACNB4, CACYBP, CAD, CADM1, CADPS, CADPS2, CALU, CAMK2A, CAMK2B,
CAMK2G, CAMKV, CAMLG, CAMTA2, CAPN3, CAST, CASZ1, CBLN1, CBS, CBX3, CBX7, CCDC25, CCDC82, CCDC88A, CCDC91, CCL2, CCNC, CCND3, CCNK, CD22, CD320, CD44, CDC25B, CDC27, CDC42BPB,
CDH2, CDKL3, CDKN1C, CDS2, CEP152, CFAP20, CGGBP1, CHCHD7, CHD5, CHD8, CHFR, CHKB, CHN1, CHN2, CHPT1, CHRM5, CIAO3, CILK1, CLASP2, CLBA1, CLCA4, CLDN10, CLDN11, CLDND1, CLIP1,
CLK3, CLP1, CLPB, CLTC, CNIH3, CNN3, CNNM1, CNOT7, CNP, CNTFR, CNTN1, CNTN2, COBL, COG5, COL4A2, COMMD4, COMT, COPA, CORO2A, CORO7, COX11, COXFA4, CPAP, CPLANE1, CPLX3,
CPNE1, CPNE6, CPSF6, CREM, CRTAC1, CS, CSNK1E, CSNK1G3, CSPP1, CSRP1, CTDSPL, CTNNA1, CTNNA2, CTNNA3, CUEDC1, CWF19L1, CXXC1, CXXC4, CYB561D2, CYB5B, CYLD, CYP2J2, CYREN, CYRIB, DAAM1,
DAAM2, DACH1, DAPK1, DARS1, DBNDD1, DBP, DBR1, DCBLD2, DCC, DCTN1, DCTN6, DCUN1D2, DCUN1D4, DDX23, DDX42, DDX46, DDX54, DEAF1, DEK, DELE1, DENND1B, DGKA, DGKD, DGLUCY, DHX9,
DIRAS2, DIS3, DLC1, DLG1, DLG2, DMPK, DMTF1, DNAJC13, DNAJC6, DNALI1, DNM1L, DNMT1, DNMT3A, DOCK5, DPAGT1, DPF1, DPP8, DRC4, DTNA, DUS4L, DYNC1I1, DYNC1I2, DYNC2LI1, E2F3, ECH1,
ECHDC2, EDC3, EDC4, EDNRB, EFEMP1, EFHD1, EFNA1, EFR3A, EHBP1, EHD1, EHMT1, EIF2S3, EIF2S3B, EIF3B, EIF3D, EIF3E, EIF4ENIF1, EIF4G2, EIF5, EIF5A2, ELF2, ELK1, ELOC, ELP3, EMCN,
EML1, EMX2, ENDOG, ENPP2, ENY2, EPB41L2, EPHA7, EPHB2, EPHX1, EPHX2, ERBB2, ERBB3, ERBB4, ERBIN, ERCC5, ERMP1, ETS2, EWSR1, EXOSC7, EXTL1, FA2H, FAAH, FAIM2, FAM107A, FAM110B,
FANCI, FARP1, FASTKD1, FBXO3, FBXW7, FCF1, FCGR2A, FEZ1, FGD2, FGFR1, FGFR2, FIBP, FKTN, FLII, FLOT2, FN3K, FOLH1, FOLH1B, FOXJ3, FPGT, FRMD4B, FRY, FRYL, FUBP3, FUZ,
FXR1, FXYD1, FZR1, GAA, GAB1, GABARAP, GABRA1, GABRG2, GALNT14, GALT, GAPVD1, GAS7, GCAT, GCDH, GDAP1L1, GEMIN4, GHRHR, GIT1, GJB1, GJC2, GLG1, GLMN, GLUL, GMDS, GMEB1,
GMPR2, GNAS, GNB1, GNPDA1, GOLGA2, GON4L, GOT2, GPHN, GPR143, GPR17, GPR21, GPR37, GPRC5B, GPS2, GRAMD1C, GRAMD2B, GRB10, GRB14, GREM1, GRHPR, GRIA1, GRIA2, GRIN1, GRIN2C, GRK6,
GRM2, GSN, GSPT1, GSTM2, GTF2H1, GUCY1A1, GYG1, HADH, HAGH, HAPLN2, HBQ1, HDAC11, HDAC4, HDGF, HEMK2, HEPH, HERC4, HIF1AN, HIF3A, HIPK1, HIVEP2, HLF, HLTF, HNRNPD, HOOK2,
HP1BP3, HPCA, HPS4, HRH3, HSD17B4, HSF4, HSPA2, HSPH1, HTATSF1, HTR1A, IBTK, ID2, IDH3B, IFIT1, IFIT1B, IFRD1, IFT38, IFT88, IKBKB, IKZF2, IL10RA, ILK, INPP4B, INSIG2, INSR,
INTS1, INTS8, IRAG2, IRF3, IRS1, ITFG2, ITGA2, ITGA6, ITGB8, ITPKB, ITSN1, JAK1, JMJD1C, JMJD4, KATNA1, KCNA1, KCNIP1, KCNIP2, KCNJ16, KHDRBS3, KIAA0586, KIDINS220, KIF13B, KLHDC2, KLHL22,
KLK6, KLRG1, KSR1, LAMA5, LANCL1, LARP4, LARP7, LDB1, LDB3, LDHA, LGR4, LHPP, LIFR, LIMA1, LIPE, LIPT1, LMO3, LMO7, LMTK1, LPIN2, LPL, LRCH3, LRIG2, LRP2, LRRC20,
LRRC37A, LRRC37A2, LRRC37A3, LRRC37B, LSAMP, LSS, LY6H, LYRM1, M6PR, MAL, MAN2A2, MAP2K4, MAP2K6, MAP4K2, MAP6D1, MAP7, MAPK10, MAPK8IP1, MAPKAP1, MARF1, MBP, MCC, MCCC1, MCF2, MCM4,
MCTP1, MDN1, ME3, MEPE, METTL3, MEX3D, MGAT4C, MGLL, MGRN1, MGST2, MIS12, MLH1, MLH3, MNAT1, MOBP, MOCS1, MORC2, MORF4L2, MOSPD2, MPHOSPH6, MPST, MRE11, MRPL42, MRPL48, MRPL52,
MRPS11, MRS2, MSH6, MT1X, MT2A, MTA2, MTSS1, MX1, MX2, MXI1, MXRA7, MYBBP1A, MYBPC1, MYH14, MYL6, MYO10, MYO15B, MYO16, MYO1B, MYO1D, MYO6, MYOM1, MYRIP, NADSYN1, NAE1,
NAGPA, NANS, NAP1L1, NASP, NAT9, NAV3, NBN, NCAN, NCK2, NCKIPSD, NCOR1, NDEL1, NDRG1, NDRG2, NDUFB5, NDUFS2, NDUFV1, NEDD4L, NEK9, NFYC, NGB, NHERF2, NINJ2, NIPSNAP1, NISCH,
NKAPD1, NKTR, NOL8, NONO, NPAT, NPTX1, NQO1, NR1H3, NR2C1, NRDC, NRIP2, NRXN1, NRXN2, NSMCE4A, NT5C2, NTSR2, NUCLEOLIN, NUDCD3, NUDT6, NUP107, NUP133, NUP214, OAZ1, OBSL1, OCRL,
ODR4, OFD1, OGG1, OLIG2, OPRK1, OPRM1, OXR1, P2RX7, PAIP2B, PAN2, PANK4, PAOX, PAQR6, PARL, PARN, PARP11, PARP3, PAX6, PBX1, PCBP2, PCBP4, PCDH7, PDCD2, PDE1A, PDE1C,
PDE4A, PDE4B, PDE4D, PDE4DIP, PDE8A, PDGFC, PDK2, PEX1, PEX5L, PFKFB2, PGD, PHACTR2, PHB1, PHC3, PHF11, PHF21A, PHGDH, PICK1, PIK3C3, PIK3CB, PIN1, PIP4K2C, PIPOX, PKD2, PKP4,
PLA2G4C, PLA2G6, PLCE1, PLCH1, PLD1, PLD2, PLD3, PLEKHA5, PLEKHG3, PLP1, PLSCR1, PML, PMM1, POGZ, POLB, POLD3, POLR2F, POLR3F, POP4, PPCDC, PPFIA2, PPFIBP2, PPIA, PPIL2, PPIL6,
PPL, PPP1R12B, PPP1R13L, PPP1R9A, PPP2R3C, PPRC1, PRC1, PRDM11, PRDM4, PRDM5, PRKACB, PRKAG1, PRKCE, PRKCG, PRKCSH, PRKRA, PRMT1, PRPS1, PRR14, PRUNE2, PSAT1, PSMA3, PSMC2, PSMC5, PSMC6,
PSMD10, PSMD7, PSMG2, PTGDS, PTK2, PTK2B, PTP4A3, PTPA, PTPN18, PTPRD, PTPRJ, PTPRK, PTPRM, PTPRT, PTPRU, PTRH2, PUS7L, PVALB, QDPR, QKI, QRICH1, R3HDM1, RAB11A, RAB1A, RAB26,
RAB5A, RAB8B, RABEPK, RABGGTB, RAC1, RACGAP1, RALGDS, RALYL, RANBP1, RANBP3, RAPGEF3, RAPGEF6, RASAL2, RASGRP1, RASGRP2, RASGRP3, RASL11B, RBBP7, RBL2, RBM5, RBM6, RBMX2, RCC1, RCOR3, REEP2,
REEP5, RFC1, RFX5, RFXANK, RGR, RGS11, RHBDL1, RHOBTB1, RHOBTB2, RHOQ, RHOT1, RIOK3, RIPOR1, RIT2, RNASE1, RNASEH2B, RNF111, RNF130, RNF216, RPE, RPEL1, RPH3A, RPLP2, RPP38, RPS23,
RPS5, RPS6KA2, RRBP1, RSAD2, RSRC2, RTEL1, RTN1, RTRAF, RUSC2, S100A1, SAFB, SAMD4A, SARS2, SATB2, SCN1B, SCN2B, SDF4, SDHA, SDHC, SDK2, SEC24C, SEC31A, SEL1L, SELENOP, SEMA3A,
SEMA3E, SEMA6A, SEMA6C, SENP2, SENP3, SENP7, SEPHS1, SETD4, SF1, SFI1, SFRP1, SGSM2, SH3GLB2, SH3PXD2A, SH3TC2, SH3YL1, SHMT2, SIN3B, SIRT3, SIRT5, SKAP2, SLC12A2, SLC13A3, SLC14A1, SLC1A2,
SLC1A6, SLC25A40, SLC29A1, SLC31A2, SLC35E1, SLC38A2, SLC39A14, SLC39A9, SLC41A3, SLC44A1, SLC4A10, SLC66A2, SLC6A1, SLC7A2, SLCO1A2, SLCO1C1, SLIT1, SLPI, SLTM, SMAD9, SMAP1, SMARCC1, SMARCE1, SMCHD1, SMPD3,
SNCA, SNCG, SND1, SNTG1, SNW1, SNX3, SORBS2, SORD, SORT1, SOX5, SPAG9, SPARCL1, SPATA6, SPG11, SPOCK3, SPOP, SPTBN4, SREBF1, SRPX, SSB, SSPN, SSX2IP, ST18, ST3GAL4, STK25,
STK38L, STK39, STRN, STRN4, STX8, SULF1, SUOX, SVEP1, SWAP70, SYMPK, SYNE1, SYNJ1, SYPL1, SYT1, SYT17, SYT2, SYTL2, TACC1, TACC2, TAF1C, TAS2R4, TAX1BP1, TBC1D2B, TBC1D9B, TBCA,
TBCB, TBCEL, TBR1, TCF12, TCF7L2, TCOF1, TCTN1, TEF, TERF2, TF, TFEB, TFIP11, THADA, THBS3, THNSL1, THOC1, THOC2, THRA, THYN1, TIAL1, TIAM2, TIMM9, TIMP2, TJAP1, TJP2,
TLCD3A, TLE4, TLE5, TM4SF1, TM7SF2, TM9SF2, TMC7, TMCC1, TMEM109, TMEM126B, TMEM144, TMEM14B, TMEM14C, TMEM14DP, TMEM14EP, TMEM165, TMEM186, TMEM63A, TMEM87A, TNPO2, TOP3B, TOR1AIP1, TP53BP1, TPCN1, TPM1,
TPP2, TPR, TPTEP2-CSNK1E, TRAP1, TRAPPC2, TRAPPC3, TRHDE, TRIM2, TRIM25, TRIP12, TRIT1, TRMT11, TRO, TRPM3, TSG101, TSPAN7, TSPOAP1, TST, TTC27, TTC28, TTC4, TTLL5, TTN, TUG1, UBE2B,
UBE2G2, UBE3C, UBE4B, UBL4A, UBN1, UFM1, UGP2, UNC5B, UNKL, UPF3A, UQCRC2, USP10, USP19, USP20, USP22, USP32, USP34, USP46, USP47, USP6, UVRAG, VASP, VDAC3, VPS13B, VPS13D,
VPS26A, VPS41, VPS50, WASF1, WASHC3, WASHC4, WASHC5, WDR41, WDR47, WDR48, WDR59, WDR6, WNK1, WSB2, WWC1, WWOX, WWP1, WWP2, XPC, YARS1, YIPF3, YTHDF2, YTHDF3, YY1AP1, ZBED5,
ZDHHC13, ZFP2, ZFPM2, ZFYVE16, ZMAT3, ZMYND11, ZNF142, ZNF207, ZNF318, ZNF451, ZNF493, ZNF532, ZNF580, ZNF600, ZNF688, ZNF880, ZZEF1

Set: PMC5844893-41598 2018 22753 MOESM19 ESM.xlsx-ASD Up genes-Gene Name
Study: PMC5844893
